Organism: Homo sapiens
Source: Human Phenotype Ontology gene annotations

Genes with this phenotype in their diseases (1):
- CARD10 (caspase recruitment domain family member 10): immunodeficiency 89 and autoimmunity (OMIM:619632, 1/2)

Phenotype: Reduced circulating interleukin 22 concentration
An abnormally decreased concentration of interleukin 22 in the blood circulation.
Identifier: HP:0034168
Parent terms: is a Abnormal circulating interleukin 22 concentration
